Organism: Homo sapiens
Source: Enrichr library Rummagene transcription factors
Set type: gene sets mined from supplementary tables of open-access papers
Resource: https://rummagene.com/

Genes (40):
- ABCA13 (ATP binding cassette subfamily A member 13)
- ADAMTSL3 (ADAMTS like 3)
- AKAP6 (A-kinase anchoring protein 6)
- B4GALNT3 (beta-1,4-N-acetyl-galactosaminyltransferase 3)
- BOP1 (BOP1 ribosomal biogenesis factor)
- CADM2 (cell adhesion molecule 2)
- CCDC148 (coiled-coil domain containing 148)
- CDH18 (cadherin 18)
- CKM (creatine kinase, M-type)
- CMYA5 (cardiomyopathy associated 5)
- CSMD1 (CUB and Sushi multiple domains 1)
- CWH43 (cell wall biogenesis 43 C-terminal homolog)
- CYP24A1 (cytochrome P450 family 24 subfamily A member 1)
- DGKI (diacylglycerol kinase iota)
- DLG2 (discs large MAGUK scaffold protein 2)
- DNAH14 (dynein axonemal heavy chain 14)
- EXO1 (exonuclease 1)
- FHIT (fragile histidine triad diadenosine triphosphatase)
- GRIN2B (glutamate ionotropic receptor NMDA type subunit 2B)
- GSDMC (gasdermin C)
- ITGA2 (integrin subunit alpha 2)
- KCNQ3 (potassium voltage-gated channel subfamily Q member 3)
- LRRTM4 (leucine rich repeat transmembrane neuronal 4)
- MACIR (macrophage immunometabolism regulator)
- MAGI2 (membrane associated guanylate kinase, WW and PDZ domain containing 2)
- MOCOS (molybdenum cofactor sulfurase)
- NCAPD2 (non-SMC condensin I complex subunit D2)
- NEK10 (NIMA related kinase 10)
- NKAIN3 (sodium/potassium transporting ATPase interacting 3)
- NLGN1 (neuroligin 1)
- PCLO (piccolo presynaptic cytomatrix protein)
- RUNDC3B (RUN domain containing 3B)
- SENP6 (SUMO specific peptidase 6)
- SHISA9 (shisa family member 9)
- SLC35F3 (solute carrier family 35 member F3)
- STPG2 (sperm tail PG-rich repeat containing 2)
- TCEA2 (transcription elongation factor A2)
- TPD52 (tumor protein D52)
- VWC2 (von Willebrand factor C domain containing 2)
- ZNF112 (zinc finger protein 112)

Set: PMC6010319-aap7309 tableS1.xlsx-TET1 High tumors-Gene Symbol TET1
Study: PMC6010319
